# PMC5444746-oncotarget-08-30328-s002.xlsx-SI02 Gene Symbols-45 ChIP-Seq H3K9me1 2 AR Differential Expression Upon KDM3A And AR Knockdown AR

Organism: Homo sapiens
Source: Enrichr library Rummagene transcription factors
Set type: gene sets mined from supplementary tables of open-access papers
Resource: https://rummagene.com/

Genes (43):
ACSL3 ASAP1 BPGM CEMIP2 CNNM2 EEF2K ELF3 ENTPD4 HNRNPD IGF1 INPP4B JPH1 KCNMA1 KRT19 MAFB MBOAT2 MMAB MTMR9 NECTIN3 NEDD4L NFKBIZ NKX3-1 NT5DC3 PPP2R5A PPTC7
PTK2B PTPRR PUS1 RFTN1 RGS2 SEMA3C SLC45A3 SLFN11 SLFN13 SPOCK1 ST3GAL1 TCIM THBS1 TMEM45B TNS3 WSB1 WWC1 ZFP36L1

Study: PMC5444746
